cellular response to cadmium ion
Homo sapiens, Harmonizome dataset GO Biological Process Annotations 2023

Any process that results in a change in state or activity of a cell (in terms of movement, secretion, enzyme production, gene expression, etc.) as a result of a cadmium (Cd) ion stimulus. (Gene Ontology, GO_0071276)

Link: http://amigo.geneontology.org/amigo/term/GO_0071276
Set type: biological process
Association: gene-biological process associations from curated gene annotations
Measurement: association by literature curation

Genes (23):
- ABCB6 (ATP binding cassette subfamily B member 6 (LAN blood group))
- NCF1 (neutrophil cytosolic factor 1)
- AKT1 (AKT serine/threonine kinase 1)
- MAPK3 (mitogen-activated protein kinase 3)
- MMP9 (matrix metallopeptidase 9)
- MT1X (metallothionein 1X)
- MT1F (metallothionein 1F)
- MAPK1 (mitogen-activated protein kinase 1)
- MT1A (metallothionein 1A)
- FOS (Fos proto-oncogene, AP-1 transcription factor subunit)
- HSF1 (heat shock transcription factor 1)
- JUN (Jun proto-oncogene, AP-1 transcription factor subunit)
- MAPK8 (mitogen-activated protein kinase 8)
- MT1G (metallothionein 1G)
- SLC11A1 (solute carrier family 11 member 1)
- EGFR (epidermal growth factor receptor)
- CHUK (component of inhibitor of nuclear factor kappa B kinase complex)
- DAXX (death domain associated protein)
- MAPK9 (mitogen-activated protein kinase 9)
- MT1E (metallothionein 1E)
- MT1H (metallothionein 1H)
- SLC39A8 (solute carrier family 39 member 8)
- SUMO1 (small ubiquitin like modifier 1)
